Organism: Homo sapiens
Source: miEAA, MNDR precursor

microRNAs (1):
hsa-mir-93

microRNA set: Vesicular stomatitis
